Organism: Danio rerio
Source: FishEnrichr library GO Biological Process GeneRIF Predicted zscore
Set type: genes predicted for the term from their co-expression with genes already linked to it

Genes (73):
gata5 vdac2 mmp2 foxc1a eif4ebp3l fam53b metap2b hbaa1 aqp3a jupa slc26a2 fzd2 ybx1 gata1a inppl1a vclb ctnna1 fgf3 amotl2a foxa3 cav1 gfi1b klf17 foxc1b tmem88a
pcna ephb4b dlx3b tspan36 cd164 aqp1a.1 net1 creb3l2 gata6 boc efnb2b manf dusp6 ehd1b wls mmp14a ak2 krt8 slc16a1b gpc4 grhl1 slc11a2 cd2ap lum csrnp1a
igfbp1a csf3a gas6 tmod4 wee1 etsrp flt4 tgfb3 slc31a1 selenoh rap1b mafba ednraa tal1 cdk1 tp63 snx5 akt2 tp53bp2a enpp2 wnt5b jak2a e2f7

Gene list: erythrocyte development (GO:0048821)
